Phenotype: decreased transcription from CDRE promoter in response to salt stress
Species: Schizosaccharomyces pombe
Database: PomBase single-locus phenotype annotations
Description: A cellular process phenotype observed in the vegetative growth phase of the life cycle in which transcription from a calcineurin-dependent response element (CDRE)-containing promoter is decreased during a cellular response to salt stress.
Identifier: FYPO:0004479
Synonyms: decreased transcription from CDRE promoter during cellular response to salt stress; decreased transcription from CDRE promoter in response to salt stress during vegetative growth; reduced transcription from CDRE promoter in response to salt stress
Parent terms: is a decreased transcription from RNA polymerase II promoter during vegetative growth

Genes whose perturbation gives this phenotype (6):
- pck2 (protein kinase C Pck2): pck2delta (deletion, reporter gene assay) PMID:16928959
- mkh1 (MEK kinase (MEKK) Mkh1): mkh1delta (deletion, reporter gene assay) PMID:16928959
- pmk1 (MAP kinase Pmk1): pmk1delta (deletion, reporter gene assay) PMID:16928959
- pek1 (MAP kinase kinase Pek1): pek1delta (deletion, reporter gene assay) PMID:16928959
- yam8 (plasma membrane stretch-activated calcium ion channel Yam8): yam8delta (deletion, reporter gene assay) PMID:16928959
- cch1 (calcium channel protein Cch1): cch1delta (deletion, reporter gene assay) PMID:16928959
